regulation of coenzyme metabolic process
Homo sapiens, Harmonizome dataset GO Biological Process Annotations

Any process that modulates the frequency, rate or extent of the chemical reactions and pathways involving a coenzyme. (Gene Ontology, GO_0051196)

Link: http://amigo.geneontology.org/amigo/term/GO:0051196
Set type: biological process
Association: gene-biological process associations from curated gene annotations
Measurement: association by literature curation

Genes (16):
- PDP2 (pyruvate dehydrogenase phosphatase catalytic subunit 2)
- PGAM1 (phosphoglycerate mutase 1)
- PDK2 (pyruvate dehydrogenase kinase 2)
- PDHA1 (pyruvate dehydrogenase E1 subunit alpha 1)
- DLAT (dihydrolipoamide S-acetyltransferase)
- PDP1 (pyruvate dehydrogenase phosphatase catalytic subunit 1)
- PDK3 (pyruvate dehydrogenase kinase 3)
- PDK4 (pyruvate dehydrogenase kinase 4)
- PDHB (pyruvate dehydrogenase E1 subunit beta)
- DLD (dihydrolipoamide dehydrogenase)
- PDHX (pyruvate dehydrogenase complex component X)
- ME1 (malic enzyme 1)
- SNCA (synuclein alpha)
- PDPR (pyruvate dehydrogenase phosphatase regulatory subunit)
- ME2 (malic enzyme 2)
- PDK1 (pyruvate dehydrogenase kinase 1)
